# Foxo4 (forkhead box O4)

Organism: Mus musculus
Source: DoRothEA
Confidence scale: A (highest, curated) to E (lowest, predicted from motifs or co-expression)

Confidence A, positive mode of regulation (14):
- Igfbp1 (insulin-like growth factor binding protein 1)
- Bcl2l11 (BCL2 like 11)
- Rbl2 (RB transcriptional corepressor like 2)
- Spry2 (sprouty RTK signaling antagonist 2)
- Cdkn1b (cyclin dependent kinase inhibitor 1B)
- Sod2 (superoxide dismutase 2, mitochondrial)
- G6pc1 (glucose-6-phosphatase catalytic subunit 1)
- Pck2 (phosphoenolpyruvate carboxykinase 2 (mitochondrial))
- Scp2 (sterol carrier protein 2, liver)
- Ppargc1a (peroxisome proliferative activated receptor, gamma, coactivator 1 alpha)
- Cdkn1a (cyclin dependent kinase inhibitor 1A)
- Tnfsf10 (tumor necrosis factor (ligand) superfamily, member 10)
- Bcl6 (B cell leukemia/lymphoma 6)
- Gadd45a (growth arrest and DNA-damage-inducible 45 alpha)
